Organism: Mus musculus
Source: Gene Ontology annotations
Aspect: molecular function
Evidence codes: IBA biological aspect of ancestor; IDA direct assay; IEA electronic annotation; ISO sequence orthology; ISS sequence or structural similarity; TAS traceable author statement

Genes annotated directly (1):
- Dpys: enables, TAS PMID:10956643; IDA (part of UMP catabolic process; occurs in cytosol) PMID:5472365; IDA (part of dUMP catabolic process; occurs in cytosol) PMID:5472365; IDA (part of CMP catabolic process) PMID:5472365; 7 more

Shown not to apply (5):
- Crmp1 (collapsin response mediator protein 1): enables, IBA
- Dpysl2 (dihydropyrimidinase-like 2): enables, IBA
- Dpysl3 (dihydropyrimidinase-like 3): enables, IBA
- Dpysl4 (dihydropyrimidinase-like 4): enables, IBA
- Dpysl5 (dihydropyrimidinase-like 5): enables, IBA

GO term: dihydropyrimidinase activity
Catalysis of the reaction: 5,6-dihydrouracil + H2O = 3-ureidopropionate.
Identifier: GO:0004157
Parent terms: is a hydrolase activity, acting on carbon-nitrogen (but not peptide) bonds, in cyclic amides
